Pathway: Porphyria Variegata (PV)
Species: Homo sapiens
Database: SMPDB, Enrichment Map gene sets
Identifier: SMP0000346

Genes (16):
ALAD, ALAS1, BLVRA, COX10, COX15, CPOX, FECH, FLVCR2, FTMT, GUSB, HMBS, HMOX1, PPOX, UGT2B11, UROD, UROS
